# Mumps

Organism: Homo sapiens
Source: Enrichr library Rare Diseases AutoRIF ARCHS4 Predictions
Set type: genes associated with a disease
Resource: https://amp.pharm.mssm.edu/geneshot/

Genes (200):
HLA-E CASP5 NCF2 BCL3 UNC93B1 LAPTM5 HLA-DRB1 DOCK2 PPP1R18 RASSF5 CYBA IL10RA IFIT3 AMPD3 HCLS1 STXBP2 PLEKHM2 SIGLEC1 CMTR1 LGALS9 ARHGAP27 TOM1 RPS6KA1 CMPK2 CHST15
SBNO2 LILRB4 EPSTI1 SIGLEC9 STX11 CTDSP1 TEP1 LYN FBRS ADGRE5 TAP1 ARHGEF2 OGFR PPM1M DNM2 SH3BP1 NINJ1 IFIH1 GAK NFKB2 PARP12 HELZ2 HLA-A LILRB2 NCKAP1L
RHOG OAS1 GNAI2 IRF7 LITAF PLCB2 TNIP1 GRN TGOLN2 TBC1D2B CEBPB SUN2 IL4R LILRB3 OSCAR MAN2B1 IL6R LILRB1 KLF13 CD274 MYO9B TYK2 EHD1 LAP3 NADK
TNFRSF1B NLRC5 SPI1 TLR2 EMILIN2 PILRA DTX3L HLA-B GRINA TRAF1 EFHD2 PSAP KHNYN NUCB1 PIM3 GPSM3 WDR81 MYD88 RELB RIPK1 MAPKAPK2 NOD2 ADORA2A FMNL1 GRK2
SMAP2 GRAMD1A MVP IFNGR2 ELL TYMP TLR8 STAT6 CSF2RB MPEG1 ARHGEF11 RIN3 CD68 NCF1 OAS2 SUSD6 CCR1 CTSZ STK40 AP5B1 IRF5 ITGAX RAB35 TRIM25 TMEM127
IGF2R MX2 APOL6 CD40 PTK2B DHX58 SECTM1 PIK3R5 LCP1 MYO1G CCR5 ARHGAP45 TNFRSF14 ZNFX1 TMBIM1 TFEB TICAM1 ANXA11 IRF1 CSK RAPGEF1 PIK3AP1 AQP9 TCIRG1 TNFAIP2
CYTH1 EHBP1L1 PARP14 ARHGAP4 CD4 ADAM8 APOBR VASP RNF19B SLC43A2 PRKCD LCP2 ARRB2 ARAP1 MOB3C THEMIS2 ACSL1 GMIP MGAT1 ELF4 CTSS PTPN6 ICAM1 ABCD1 LSP1
ARHGAP30 ZC3H12A AOAH IRF9 APOL3 HCK CTSH ISY1-RAB43 ARHGEF1 WIPF1 WAS CHMP4B CD53 CYTH4 LRP10 SLC15A3 PLEKHO2 SQOR PARP10 TLN1 SLAMF7 NFKB1 FCGRT GBP2 SIRPA
